Gene list: PMC7990797 F6
Species: Homo sapiens
Database: Enrichr library PFOCR Pathways 2023
Study: PMC7990797
Set type: genes read from a pathway figure of a published paper
Resource: https://pfocr.wikipathways.org/

Genes (10):
TRAF4, MAPK6, IL1A, IL23A, CCL20, IL17RA, CSF3, IL18, CCR7, MAPK14
